PMC3168677__F2
Homo sapiens, Harmonizome dataset PFOCR Pathway Figure Associations 2024

MicroRNAs in Rheumatoid Arthritis (Pathway Figure Optical Character Recognition, )

Study: PMC3168677
Link: https://pfocr.wikipathways.org/figures/PMC3168677__F2.html
Set type: pathway
Association: protein-pathway associations extracted from figures in published literature
Measurement: association by literature curation

Genes (9):
IRAK1, MYD88, IRAK4, TRAF6, TLR6, TLR4, TLR2, IL1B, IL6
